Set: REST_myocyte_mm9_1 (part 1 of 2)
Species: Mus musculus (genes given as human orthologs)
Database: Harmonizome dataset ENCODE Transcription Factor Binding Site Profiles
Set type: transcription factor binding site profile
Association: gene-transcription factor binding site profile associations by binding of transcription factor near transcription start site of gene in cell line
Measurement: transcription factor DNA-binding by ChIP-seq

Genes (5189):
GET1, EXOSC1, PAICS, JAG2, KCNG3, TNPO1, SCHIP1, DCAF8, CRMP1, ZNF507, PRELID1, PALM2AKAP2, SLC2A1, CDK5R1, RHBDD1, TCAM1P, AMMECR1, EIF3I, ABCD3, CLEC10A, ZNF169, SSU72, ZYX, LONP1, SEPTIN7,
CYC1, EEF1AKMT1, CDH2, FBXO31, PCDH8, ASIC4, ACTN1, CENPB, NAA35, CDAN1, ARL4A, SNRNP27, SLC9C1, SMCR8, AHCYL1, RBM38, MLST8, ATAD2, SMARCC1, ZFYVE19, GADD45G, ZNF787, COPS8, MTA1, CAVIN1,
TANGO6, MPIG6B, SLC1A4, GEMIN4, ITPRID2, ZNF423, TP53, NTSR2, CTBP1, GRIN2D, RFK, TGDS, ULK2, SEC13, DDHD2, SLC27A4, MRPL4, FOXN2, CSTF2T, SAP130, MYZAP, ZNF410, KBTBD2, MON1B, GTF2H3,
OGDHL, PDF, UCK2, CLNS1A, RPL21, ZNF250, TCIM, CPNE8, BAP1, HOXC10, CHD4, WRAP53, G3BP2, ABHD5, BZW2, GLYR1, KCNC1, TPT1, SOX4, RAB11A, CDK12, SLC26A5, LY6D, LRCH1, TRIT1,
SFXN4, MSTO1, SMAD1, MAN2A2, TWNK, PNKD, TARDBP, LETM1, RABGGTA, SPNS1, TBC1D5, NOP14, NYAP2, CNKSR3, TECPR2, PTPRN2, SACS, ALDH9A1, GM2A, PAFAH1B2, SNIP1, AGTRAP, ZNF32, COPS7A, GADD45GIP1,
CDK8, NPAS1, NDUFS7, UQCRC2, SPTBN4, NOPCHAP1, REV1, SCAP, STK38, SRPRB, DIRAS1, TMEM191C, STAU1, ISG20L2, SCAMP4, VPS35, GPR26, VGF, SARM1, SND1, MBTPS2, RAB14, UNC45A, GALNT18, MANBA,
SGF29, ZNF282, DDX59, SLC27A3, CD81, PPIL3, RBM12B, ZC3H4, BRAT1, ATP5MC2, EGR3, NOC4L, SFPQ, NUDCD1, NCLN, TXNRD2, YY1, H2AX, GAPVD1, ENO2, HJURP, LLPH, ABCC5, SNORD2, PRR14L,
MAP4K1, DAND5, ATG16L2, DEGS1, PPIE, PSMD2, RPL5, NPPA, KLHL27, TBC1D30, ZNF335, SEC61B, RCCD1, COX4I1, TRMT1, EZR, UBE2J2, PCCA, TIPRL, MIR219A1, KATNA1, GSN, HNRNPL, CETN3, ZXDC,
UBC, ZSWIM5, G2E3, CSPG4, SNORD72, PLD3, HSPD1, MBD5, HACD2, METTL25B, EMD, CHD3, TMEM168, ZC3H13, DLD, FKBP1A, COPS3, COPS7B, FBXO5, CARNS1, SLC39A8, GNAI3, RNF19B, GNPAT, KLF13,
HPS3, CEMIP, ACTR3, BBOF1, ANKRA2, MIDN, PITPNB, CFAP96, FAM114A2, C1orf74, HDLBP, ATP1A1, REM1, PSKH1, FAM120B, TRAPPC1, PTPN7, LIMA1, ARPC5, ABCC1, ITPR1, EEF1D, TTL, ANAPC16, SPPL3,
RSL1D1, PIK3CB, MOB3C, COX7A2, COL5A1, TAX1BP3, GRK4, ADCYAP1, NDEL1, NUP107, FOXL1, SPACA3, ATN1, MYT1, SLX9, CRY2, PSTK, HMOX1, YIPF2, RPS20, TASP1, WDR89, YWHAH, WASF1, ZDHHC3,
TRPS1, BIRC6, TTLL7, TRAPPC3, C12orf43, MFAP3L, VPS25, CDS2, NDUFS6, PSMC2, NID2, NFE2L2, NLE1, ORMDL1, OPLAH, RCHY1, NUDCD2, C3orf70, MAP1LC3B, NDUFAF4, TOMM70, SLC35G2, JDP2, PADI1, CTXN2,
GARIN4, POPDC1, SFT2D1, CHAMP1, TACO1, ERRFI1, DISP3, NDUFAF3, CRAT, MRPL30, CAD, PTGR3, UGDH, MTARC2, DHCR24, FKBP10, THAP12, BBS5, COX8A, ZFP14, VEZF1, NCAM2, ST3GAL3, EXOSC2, PEX13,
CCNC, ERN1, AFG3L1P, LSM14A, KCNS2, UBE2D3, HSPA8, RAB2B, RXRB, SIK2, JTB, TPPP, ATP6V0C, EXOSC9, AIMP2, H2AC13, IDH1, MAF1, ISCA2, PTBP3, DDX41, TFAM, TOR1B, GRIK4, ELAVL1,
GTPBP2, CD163L1, HNRNPM, VPREB1, MORF4L1, MYBL2, NRF1, PIMREG, ZCRB1, KIF20A, TNXB, AURKB, PLD1, TACC3, FAM53A, RNF10, NOLC1, MAP3K9, P3H1, UBE2F, MCL1, CNNM2, NMRK1, RNASEK, MAFA,
FAM227A, SLC18A1, CCNT1, NPPC, FGFR1OP2, PISD, XRCC6, VAMP1, PITPNC1, PRKACA, NDFIP1, KDM1B, UNKL, RNFT1, ZNF346, HIRA, TTLL8, AGO1, CAMK2G, TRABD, LIFR, DMAC2L, TMEM260, ANAPC2, DNPH1,
DHRS7, ALOX5, ITGB8, ACER3, ANPEP, MEAF6, CHRNB1, SLC25A39, EIF2B5, H4C8, PIH1D2, NABP2, GTPBP8, SORCS2, AP3D1, FOXRED2, CNIH4, FANCM, ATXN7L1, STRADB, TNKS, PKD2L2, ZNF322, PSPC1, GPAM,
HS3ST3A1, CDK10, CPNE6, PIP4K2B, NUP50, PKNOX1, DNA2, KATNIP, CYGB, PGM5, SNAPC3, STK24, SERAC1, TDP1, ZNF518A, CIAO2A, NEK4, DYNC2LI1, DDX24, DFFB, DDX39B, RRM1, H2AZ1, TMEM59, TBL2,
GOLM1, IST1, ANKRD13B, ASAH1, ABCB6, JUND, DES, ARF4, CIB1, MICOS10, TMPPE, LITAF, ATP5MF, BLOC1S6, UBL3, ARSB, DHX15, RMND5A, WDFY3, ELL, PAG1, MAML3, TMEM230, CEP95, SYN1,
SS18, ABCC10, PSMD8, B3GALT6, NR6A1, RTF1, CMC2, RPUSD1, KMT2A, NOA1, E2F7, CISD1, EPS15L1, CCP110, TPCN1, RIPK2, TRAFD1, THOC1, HMGN2, TMEM179, SUN1, GANAB, PYGB, GABPA, CPSF4,
SRSF6, SRRM2, IL6ST, NAT9, ACTR6, NCDN, ANKRD40, SMARCAD1, TBC1D2, METTL5, FUCA1, KAT5, SRPK1, FANCI, GLRX5, CABIN1, BRWD1, PGAP3, VPS8, RPS21, EWSR1, VPS29, UIMC1, TBCC, SNRPE,
ALKBH1, STT3A, RBSN, CFAP298, MRPL21, LRRC1, BSN, BORA, CCN4, B4GALT1, STARD3, OGA, PCIF1, DXO, ATP6V0A4, H2BC6, INPPL1, CRTC3, SNORD104, NUDT6, BOK, ISCA1, ATF1, HACE1, C7orf57,
ATRN, GPR3, ATRAID, STX18, NAA60, HACD3, BLM, S100A6, MAP3K4, EXOSC10, FOXB2, DNAJB1, GPR108, PCSK2, VPS52, CUTC, KCNC4, MRPS5, SHPRH, CARF, WNT1, LYRM2, AIFM1, PNMA8B, ZSCAN22,
CHTOP, CTSB, C18orf54, TIGD5, PPFIA3, PRMT8, CENPE, GPR6, CDC42SE2, WWC2, ASPH, ECD, PINX1, TAF15, CCR10, GARS1, SLC35B1, RDH16, ATP5PB, DAXX, UTP15, NEMP1, ZNF91, DDX3X, ZWILCH,
TNFRSF1B, KANSL1, FAM76B, GAREM1, HTATSF1, ARPC2, MACROH2A1, RPLP1, PDP1, PMS1, SMIM15, CEP250, PSMD7, KCNH6, SOD2, CNPPD1, CYB5R3, PNMA2, ACAP2, KLC1, MTF1, PRKAR2B, GLRA1, ABL2, HDGFL2,
CCDC85B, PIGL, FBLL1, CRLF2, DANCR, CDC50A, RAMP2, SREK1IP1, SYNDIG1L, LRIT3, PRICKLE1, SUZ12, CXCL12, SIRT7, CENPW, TMEM107, VPS13B, AP1S2, EFNB1, PIAS4, GNAI2, MRPL17, BTAF1, GOT2, ARHGAP23,
ATP5F1E, NR2F6, KCTD7, TMPRSS6, SSBP3, TOR2A, CRIP2, FAM163B, DIP2C, NDUFS8, PMS2, ZNF180, CINP, NUMA1, PPP1R9B, L2HGDH, SRA1, SNHG4, CDCA7L, EPHB3, SWI5, GFI1B, SNORD65, SLC38A12, HMGCR,
CSGALNACT1, CDCA3, EIF3A, GNAO1, AGTPBP1, EFCAB11, MXRA8, MEF2A, KLF9, MCMBP, BICD2, HSPE1, BABAM2, SEMA4C, PLCG1, YES1, AMOTL2, TMEM121B, MEX3C, ZFX, EMC6, CACNG2, ALDH6A1, ARPC1A, H2AC1,
HIBADH, MIR425, GLS2, SP1, LTA4H, CAPZA2, FANCE, HAPSTR1, GABRB3, PITX2, HMGN3, SLC35D4, MIR380, TRIM36, GSPT1, UBE3B, CHCHD5, BCL2L13, FUT9, FEN1, TAF8, GNB2, ATP1B3, ALDH4A1, ZNF574,
RRS1, GABRD, AHSA2P, KLHL22, SLC16A10, SPRTN, SENP5, LHFPL5, MCCC2, SHLD2, GZF1, ZNF777, LYPLA2, ZNF24, ISL2, SMPD5, RBM17, RBM7, PTEN, ANKRD46, ADPGK, C6orf62, CATSPERD, SCYL2, ADCK1,
CCT5, CHLSN, GLUD1, MCEE, NCOA3, RBM25, EIF3K, EXOSC4, DEXI, THUMPD1, TUBB, AMDHD1, PHLPP1, LIN7A, UBE3C, CFAP20, RAB31, TOP3A, LDHA, ATXN3, PTGES3, YBEY, PIK3C2A, GALK1, AAMP,
SERP1, CIAO1, GTF2H2, UCP2, ZBED3, RAB3IP, FKBP2, TSG101, MAP1LC3A, ZNF407, CWC27, EXOSC7, CDK7, GPALPP1, SLITRK1, TMED4, TTC17, MRPL3, ZFC3H1, NDUFA2, CIAPIN1, SKP1, ZCCHC2, PLK2, GMCL1,
GPRIN1, SDC1, SMAD6, SPOCK2, RRP15, MXRA7, MAP3K14, TIMM22, KIFC1, EPDR1, TOM1L2, FAM20C, UBB, CPOX, ZNF438, ANAPC10, MGAT2, TMEM129, TXNL4A, SVIL, MIDEAS, SDF4, UTP11, SDF2L1, C2CD2,
SERINC2, CRBN, SDHAF2, COL18A1, RUSF1, FZD7, NOMO1, ATXN1, EID2, LIPT2, PSMG1, MYSM1, MAP3K3, H4C16, SNRK, ALG5, INTS3, USP53, YKT6, ZBTB21, DYNLL1, RRM2, KRT10, VARS2, FKBP9,
INPP5K, ARL10, PIGB, UGP2, RFXAP, SNED1, GTF2I, EPC2, CREBZF, MED9, PFDN5, CELSR3, EIF4EBP1, RPAP3, CNOT11, NT5DC3, GDI1, PAXBP1, KIF1C, KIF1A, PTP4A1, APBB2, MGAT3, CPLX3, PAIP2,
COA8, GTF3C4, ZNF292, SYP, CMPK1, SCARNA2, GNL3, AKAP1, GGA3, NSL1, BCL7A, KPNA3, ZNF276, BLOC1S1, GAD2, PRRC2B, ILF3, WDR45B, ADISSP, ECHDC1, OTOP3, ABHD12, MSH4, NXF1, RARS1,
RAB11FIP2, TTC32, RCOR1, SH3BGRL3, SLC25A35, GPX8, KCNJ6, SART3, TMEM126A, C2orf42, ADAM19, FOSB, DERL2, ADAR, CCNL1, SLIRP, COG1, VDAC3, BUB3, IDH2, TRMT2A, KLHL20, SLC7A5, RFNG, COTL1,
TYMP, LRRFIP1, LPIN3, PCK2, MPHOSPH10, ONECUT2, PDSS2, ZHX3, HNRNPU, LAPTM4A, RHOBTB3, ATAD2B, NPAS4, TFRC, GRN, TMEM158, OGG1, ZNF76, CCNL2, RPL13, ATPAF1, SLC12A5, CBFB, TRAF3, GDAP1,
E2F2, SLC25A27, PRPF38B, ENGASE, RNF5, ZNF768, NFAT5, FBXO48, ZNF414, ZMAT5, GALNT11, ATXN7L3B, DNAJC17, SLC39A13, SMDT1, OPA1, ORC4, FAM91A1, RGMB, FZD8, GTF2H5, EIF2B4, DRC8, THAP6, RNF26,
MSL1, KCNH4, PIP4K2A, FBXL15, C6orf118, CMSS1, LRCH4, LYPLA1, MORF4L2, MYB, CAPN2, WDR4, ZNF655, UFSP2, PANK4, INAVA, PLEKHF1, LANCL2, TTC3, CENPI, DESI1, POLR2E, CPT1A, MIR423, TMEM219,
CPTP, SLC15A4, OPRM1, TIGD2, BAG1, PDIA6, SNORD110, RPL30, ARL5A, EIF3D, ZNF235, ANKRD50, ECE2, KCTD10, FMNL2, IRF2BP1, YWHAZ, VANGL1, PPIH, LMTK2, PHIP, CITED2, COPS5, TFB2M, ARMC8,
SMIM7, BCDIN3D, CENPF, ZNF638, ZFP36L1, TBL1X, ASB3, TICRR, USP32, SERPINH1, SNRNP200, RFX3, PLIN2, PARD6A, ANXA2, MND1, PIGP, RABGGTB, BRD8, LAPTM4B, COG4, PXDN, ACOT7, MTOR, THAP11,
DDX25, DRD2, MLH1, ATP5MC1, PITHD1, FRMD8, CDK16, FBXL4, CERS6, MTHFD2, BCAT2, TRMT44, PPP5C, EXOC2, ACADM, CNTN2, RBBP4, CTNNAL1, KANK2, WHAMM, TMEM165, REV3L, DLST, H3C10, CELF6,
TEX261, MIR22HG, ZNF563, SAP30, HNRNPLL, ZBTB1, SHISA4, SNORA7A, SERPINF1, QSOX2, ETV6, CANT1, STUB1, SPG21, TMC6, EDRF1, PGM3, SIPA1, IBTK, PPAN, FERMT2, RPL15, RPL34, RAB11FIP1, TEKTL1,
LGALS1, RNF13, DRC10, PPTC7, TMX1, PPWD1, KDELR3, PURA, POLD2, ANP32E, EEF2, DGUOK, COPB1, TPBGL, TM9SF4, MVK, UBE2V2, NXPH1, SLC16A5, ABLIM2, SERTAD1, REST, PHF5A, PDCD6, MRPS18B,
ACO2, LRP10, MPHOSPH9, SENP3, TRMT10C, CD320, C1orf159, TBC1D7, SLC5A6, POLR2D, RANBP10, SMURF1, EVA1B, SNORD96A, EEF1G, CNR2, NUS1, PCNP, RAB6A, RMDN1, WBP1L, KLHL18, PTGER4, IL21R, ATE1,
ZNF672, GLIS1, DDX31, EEF1AKMT3, CLDN6, YPEL5, SUN3, TEFM, PTGS2, BRINP1, ADORA2B, EPHA2, APRT, PEX14, MYO19, DPY19L2, EIF5B, PRR3, CDC42, TCP11L2, C6orf89, DYRK2, CACNG1, SOCS3, ADCK2,
UBAC2, COPG1, NOP53, SLC35F5, KCTD2, SERTAD4, WDR27, TPP2, SCRT1, MED20, L3HYPDH, SHROOM1, EPHA10, ANO8, NPTXR, POLR3H, RARG, LRSAM1, ASIC1, SLC23A2, PDE2A, DOLK, RPS18, U2AF1, CWC22,
ZBTB40, SFSWAP, SLC8B1, RINT1, PHLDA1, TBKBP1, AEBP2, PDCD11, PHYHIPL, COMMD6, P4HA1, VDAC2, SNORD55, COX15, SBNO2, PHF20L1, DNM1L, FXN, RCN1, JPT1, ARPC5L, CLIC4, LMF1, NALF2, MAP3K1,
RBM33, INTS5, NDUFC1, CD47, THADA, NMNAT2, DDI2, MARCHF8, NFRKB, OBI1, ANKLE1, NUFIP1, XKR6, NDUFA11, ELP5, HSF1, AUP1, LYN, NAGK, C1orf21, ACSL6, TMEM151A, KLHL31, BTF3, WDR62,
RUNDC3A, CRLS1, H2BC13, KIFC3, STXBP3, ADARB1, MRTFB, SLC39A10, SSBP1, TRUB2, RNF217, USP34, TMED9, ARHGEF11, IER5, NSMCE4A, TAOK3, NARS2, ASXL1, ZNF668, ARB2A, CEPT1, RETREG2, CDC14A, ZSWIM1,
UNC50, IRX3, EPOP, CENPN, VCL, SNX1, ARHGAP11A, SLC75A1, TMEM186, RPL38, TJP3, PTPRU, CHCHD7, STARD3NL, KLHL7, MIEF2, SDCCAG8, ZSWIM8, PI4K2B, ERP29, FYRD1, ITSN2, FIS1, CC2D1B, PCDHGC4,
NOL9, ZSWIM7, DNM3, HCN1, ALG1, PPM1N, CLK2, PTDSS2, AP5S1, ADO, TGFBR3, AQP1, TCF3, POLR2B, NFE2L1, TLE3, NIP7, NEDD1, SCG5, MDH2, CD44, PKD1, LAMP1, FBXO30, MEF2D,
KDELR2, UNC13A, BDNF, PRKCSH, TCERG1, ANAPC13, BRMS1, TOP1MT, PFDN2, FADS2, GCLM, WAPL, CDADC1, MIR1197, PGM2, GSS, ACTR1A, ATF4, DCST1, DDX55, PRM1, BRIX1, SACM1L, MICOS13, EME2,
DNALI1, THAP7, ENKUR, POU3F1, DCAF15, FSTL1, MSH5, RXFP3, NOL7, NUP155, ITGAV, ALG3, ECE1, TSC22D1, YTHDC1, TRIM16, MAP2, NOB1, TMEM245, KCNK3, AGPAT5, KHSRP, CAND1, COX14, RIPK1,
MLKL, HYLS1, ZNF511, LSM3, GAR1, COQ9, PAXX, CTBS, LMAN1, KCTD20, ASB1, STARD5, DUSP11, TPST2, NINJ1, HDGF, FBXO32, COX5A, CIPC, KLF11, GPR158, FARP2, USP22, SLC9A5, ASPM,
RPL9, MANEAL, KLHDC2, GPX1, DIXDC1, ACBD4, VIP, GSTCD, MRPS27, ZBED4, MFSD11, EML4, DYNC1LI2, PTMS, CD63, CBX2, SNORA26, JUNB, STX7, DAD1, AFF1, LARGE1, CHRM4, SRSF10, CEP68,
SLF2, TGIF1, SLC35A2, NR1D2, DIDO1, UTP18, KCNK13, COMT, LRRC58, GPS2, FBXW8, STMN2, SAFB2, PCYOX1L, OLFML2B, OSBPL6, PADI3, PSMA1, TARS1, DNMT3L, FAM43A, SLC39A6, FARP1, ALDH16A1, MARCKSL1,
SMC6, GGNBP2, MED17, UBE2R2, MAGEB3, RHOQ, CRH, TRIM28, PHF20, RPS10, ANKRD11, OS9, PBRM1, FAM168A, ADAMTS1, TMEM130, FANCF, FKBP7, OXCT1, IMMP2L, PHLDA3, OSTC, FBXO10, RPL23, CSNK2A1,
CADM1, SEZ6, C19orf53, PDZRN4, UQCC4, TBX15, ZBTB45, SMIM5, CHFR, CSDE1, INTS12, PAIP2B, OAS3, ZSWIM6, HOXA3, PDIA4, ADCY5, SIRAL2, RNMT, SPRED1, DBNDD2, GCAT, FUS, ARRB1, NFYB,
DLAT, FBXW11, SRSF7, PUS7L, CCSAP, ARL16, KIF11, ZNF445, CLPP, CAPZA3, GGT5, POLR2H, NFU1, TRIM44, ZRANB2, BRPF3, RC3H1, MINDY2, SP2, BACC1, PRXL2B, NT5C, MXD1, BLVRB, FAHD1,
ETAA1, LRATD1, HOMER3, CSNK1E, RPL17, IL4I1, SELENOS, TRMT61B, ADAT2, ADIPOR1, MED29, GART, FBXL6, SUPT5H, TAF11, CDC42EP4, CLUH, CBY1, FRA10AC1, DDX17, SLC6A6, KATNBL1, RNF14, CRYBA2, DUS3L,
DAAM1, ZSCAN26, TUT4, PRMT5, GFER, ANKS3, EXOSC6, GPR107, ARFGAP1, PSMD11, AP3B2, TDRD3, PELP1, LAMP5, RCN2, SNRPG, TBCE, MIR758, CA3, CRTC1, PEX3, SPRY2, ZNF521, NCKIPSD, HDAC5,
TINF2, POLR2I, SLC7A14, ADRB3, SPIDR, SLC35F4, ARHGDIA, TUBB2B, TRMT61A, STIM2, FAM120C, CSPP1, POGK, NDUFB10, SPRYD4, CHCHD1, ADCY7, AIF1L, SON, NOL3, SSH2, PPP4R3A, SUMO3, FIRRM, PPIL4,
PIM3, HS1BP3, TRIM37, SCAMP5, CTH, ME2, PPIG, SDC2, PSMD5, ZDHHC17, SEZ6L2, CCDC38, TTBK2, TRAPPC2L, ACP2, ZCCHC17, IGFBP2, PPP1R37, MTG2, SYNC, ZNF790, ABHD17B, PHF23, VSTM2L, ZNF830,
RAB22A, WDR18, FPGT, WDR11, NTAN1, TOB1, CD164, RAD52, SNN, MRPL32, RPS27, SNX8, ICE2, HACD1, NARS1, MIR129-2, PCLO, ATP5F1A, CCN1, SPRING1, LBX2, PBX1, THRA, ENDOG, CLU,
XYLT2, CPLX2, PRC1, ANXA5, GLRA3, SLC17A6, WDR33, TMEM222, UBA3, CALM3, PER1, SPG7, RPL7L1, GOLM2, TRAPPC14, VPS33A, ING2, MAPK8IP2, H1-4, DGAT2, RPL28, ZFP62, LENG1, CZIB, LEFTY2,
JPH1, CHMP6, RAB23, CASD1, MIX23, CCDC174, AP3B1, RNF103, BIVM, C5orf24, CCDC90B, NFS1, BAG5, ZRSR2P1, ATP5F1D, TGFBR2, EIF1AD, PHLDB1, BRIP1, RWDD2A, UBE2J1, MYOD1, TUG1, CPZ, EIF4A2,
TMEM278, CHST11, NIBAN3, POMP, GEMIN2, SCGN, PLAGL2, CTPS1, SELENOT, DHODH, SEC11A, TSPYL2, PCMTD1, TCERG1L, OAF, SOWAHC, ZNF329, ZBTB25, TRIM72, SRSF1, CTDNEP1, ST3GAL4, GPATCH3, USE1, METAP2,
PPIC, PRPF40A, SNX5, TSN, DDX47, CAPZB, AFG2A, FAM78B, RING1, MRPS9, NOTCH2, PNN, RFESD, SFR1, PUM3, BBS2, ANXA6, OTULIN, IFT140, FAM53C, MAP1B, NACA, ZKSCAN1, HSD11B1, RPS25,
MRPS34, S100PBP, PLA2G6, IER5L, PTPA, COX6A1, GPAT4, ANXA13, CHST15, DEPDC5, GALNS, STK4, RSBN1L, VEGFC, RNPS1, CHST2, CCDC25, NKTR, TWF2, C5orf22, DLX1, LIN52, RRN3, LZIC, RBM39,
CATSPER1, NELFA, PIGQ, SNORD38A, FBN1, GCC2, GABBR2, SSC5D, NUDT3, MRTO4, MTG1, STX17, ITGB1, TMEM234, DPH2, RPS27A, TEX30, CERS2, NAT10, PCDHA5, FAM162A, SOX11, ARL6IP6, MRPL52, CNNM4,
INO80E, MIB1, SLC20A1, GTF3C5, SELPLG, LRPPRC, TUBB4B, DNAAF5, MKI67, FAM117B, TPPP3, NOCT, SLC25A29, PLXNA1, STAMBPL1, CDIP1, BASP1, OSBPL5, HAS2, LSM7, RPRD1A, NUCB2, AMD1, BRD2, ZYG11B,
METTL26, LRG1, PRR12, PLEKHA1, ARHGEF40, AGPAT1, MYL12A, TRIM9, FBXO3, TAPT1, MCHR1, GNA13, SUPT6H, PRKACB, SOS1, CCDC71L, GRIN1, ENTREP3, CYP27A1, SIRT3, NMNAT1, LBR, SRP72, RBM18, MTRES1,
AATF, TYW5, MMP24, SLC5A3, TRIM59, MTMR9, AASDH, METTL25, GOLGA4, NEK2, HNRNPAB, LGR5, CACYBP, MYH9, BACH1, NEAT1, MGAT1, CYB5R5, ZBTB9, NAPA, ETFA, ACTR2, PDLIM7, SEC23A, LUC7L,
PPP1R13B, MAP3K7, KRTAP16-1, CCL17, HNRNPA2B1, CARMIL3, DNAI4, NDUFA8, KPNA4, VANGL2, CBX5, SURF1, TTYH3, GPATCH2L, DDIT3, CSF1, BCL7B, EDC4, CPNE4, MYO1D, PGRMC2, ZCCHC7, PCBP1, RIMS2, WDTC1,
NUDCD3, HDDC2, MORN5, PCED1A, TSLP, RP9, SNUPN, CPE, LUC7L2, PATZ1, ZNF579, SBNO1, NOXO1, IDI1, BUB1B, MAD2L1BP, GTPBP6, GSTP1, ELK4, TXNDC9, C9orf72, SPATA1, KLHL42, ASB6, MIR499A,
NUP37, ACTN3, CAPN10, TMEM208, SCG3, ESYT2, WDSUB1, ZFAND4, CA8, ZC3HAV1L, MCM6, LIAS, SLC44A1, ZNF251, GALNT9, IMPDH1, TBC1D13, PRCP, TATDN3, TAC4, ARMC9, ENDOV, CCDC18, FAM124A, RPL22L1,
SEC31A, WHR1, TCF7L2, FBXO36, ATG101, RAPSN, SMTN, INSM2, SEC16A, INTS11, FAM234B, KHDRBS1, FLNC, PTAR1, PSMC5, NFYA, RBKS, ZDHHC24, ACAD9, BZW1, NEDD8, TYMS, PDS5A, HIP1R, UCHL3,
C9orf85, JKAMP, RPL8, PPP1CC, ELAC2, KLHDC9, ZNF219, RGS19, USP4, B3GALNT1, PLCZ1, METTL22, SEMA7A, RAB10, SSUH2, C11orf71, GATD1, SP3, GPC6, HSBP1, ACAD10, POLR2J, ERO1A, RPL27A, RMI2,
FGFR1, NDUFA9, THNSL1, INA, PMP22, RCOR3, CCT6B, ZNHIT1, RGS2, GDPD5, TMEM106B, TUBB2A, SFT2D3, RNF170, ARPC1B, PPM1E, HUS1, CIART, ZFAND2A, TSLIG2, MRPL39, NDUFAF7, KIF22, GFRA1, ALDH7A1,
DPYSL3, RHOT1, AP1G1, MVD, PPP1R10, ACAT1, PEPD, UQCR11, METTL21A, DHX9, C21orf91, THOC6, TLCD4, MON2, TRIO, C11orf24, DHPS, EIF1AX, STRIP2, PASK, RCBTB2, TRIM8, PAK2, RNF41, TARS3,
LINS1, RARA, MPC1, MRPS7, HEXIM2, CCDC122, SPAG9, SAFB, IMMT, RBM34, EXOC8, NCBP2, H3C8, CPSF2, KBTBD3, PDCD6IP, MIR23A, NEUROG1, TUBGCP2, VWC2L, PUS7, DSTN, TMEM120A, TBX1, TMEM80,
COG6, TBC1D9B, PTRHD1, PSMD3, ZNF2, ALS2, CAMSAP2, DENR, TMEM67, ZC3H8, NBEAL1, RSPRY1, UBE2G2, SLC41A1, AKT2, PSMA7, CHRNA1, TAOK2, TRA2A, THAP4, SGO1, KLF5, ALDH3A2, FDX2, C7orf25,
ZNF436, TMEM132A, BRF1, PCDH1, TWIST2, CD19, TMED5, OAT, CCNB2, NOP56, RPAIN, MTFP1, TGFBRAP1, TNPO3, CA13, SYS1, TMEM179B, YARS1, SIPA1L1, RAPGEF6, BDP1, GABPB1, ZBTB14, HLA-DMA, NIPA2,
HERPUD1, SAR1B, RPUSD3, ZZEF1, MEX3B, TMEM167B, CALU, RWDD4, ASB7, ITGA3, DONSON, RANGAP1, MIR24-2, IQCC, PCBD2, INCENP, DNAJC16, CCNY, TNC, KDSR, WBP1, PTCD3, GINM1, SRSF5, PIKFYVE,
KXD1, NR2F1, CLCN7, STN1, JAK1, TRIM32, RPS14, SLC25A46, TRIAP1, BCCIP, TIMM13, MIR34B, KIAA0232, FECH, RAB39A, ANAPC1, NCK1, TBC1D20, ENTPD5, ZNRF3, MZT1, DDX23, NDUFA7, BHLHE41, MRPL1,
RPL10A, DPYSL2, MFAP3, CLN8, AUH, DTWD1, ERH, LETM2, PPME1, RAD9A, HMMR, LFNG, VMA12, TMPO, FNDC10, CASP9, TMF1, SF3A2, IVNS1ABP, PGPEP1, NHS, SEZ6L, AKR7A2, NUP153, C8orf82,
NBN, CSTB, CCDC91, PKP2, FSCN1, CD300LB, COMMD10, VDAC1, TRMO, RECQL4, MSRB3, HOXC9, HES6, UHMK1, UBN2, STK11, GPN2, ALKBH7, MXI1, GOPC, RPL37, AKAIN1, PRKAG1, POU4F1, ST6GALNAC1,
CMTM3, PSMB9, GAN, SREBF1, ZNF25, PRDX5, C1D, RPRD2, SLC9D1, RPL13A, DCTN4, ABTB2, JOSD1, TTLL1, MTNAP1, VGLL3, WDR1, TRAPPC6B, MTERF2, HERPUD2, SLC6A5, GID4, UQCRC1, PDZD7, HMGXB4,
GALNT10, GIGYF2, ENY2, RPH3A, WASF2, RAB3C, FADS1, XPA, SEC62, TPM4, TSR3, LACTB2, SIRT1, UBE2B, MTMR1, SKP2, LRTOMT, PTRH1, FSAF1, VASP, MXD4, HS2ST1, TIAL1, ZNRD2, PANK1,
SEPTIN5, FTSJ3, EXOC3L1, MTCH2, ATP5IF1, MIR27A, DPP3, PIAS3, ODC1, MLLT11, SAMHD1, RPL12, EPPIN, PHF21B, ADPRM, NSF, DCUN1D2, RPL36, TIMP3, IRF2BPL, IRAK4, GABARAPL2, MTHFD1L, NIPSNAP2, TTC9C,
RAF1, PTPRA, TNNC1, HTR5BP, TCF12, SEC24D, CLTA, COPS6, RPL7, RNFT2, TERF1, POM121, CNBP, SCN3B, HSPA12A, ANKRD6, CACNA1S, ZBTB44, PODNL1, DROSHA, FOXN4, LRRC24, LRIG1, TMEM87B, SDCBP,
SRXN1, SCD5, RPRD1B, YWHAQ, AZIN1, RELT, D2HGDH, NCS1, PDE7A, KPNA1, NAMPT, HILPDA, EIF3H, RBX1, POGLUT3, SNHG8, YJU2B, MYL6, RESP18, COXFA4L3, RAB2A, CNST, SNRNP48, ATP5F1C, SYNE1,
ODAD4, ITM2B, FPGS, CRYBA4, RTKN, SPTSSA, STMN3, GNB1, MED15, SLC35H1, MRPS10, SNRPB, MTCL1, CDK5RAP1, USP48, TBC1D17, GTF2A2, PRNP, CDC42SE1, NUP188, SIRAL1, DECR1, PRIMPOL, GNG4, DNAJA2,
NEK8, MIR5100, CBLB, VCPIP1, ZFP91, RBM15, STK38L, SYNJ1, ACTB, LYNX1, FBXL9P, FAM131B, DNAJC5, CYB5R4, FXR1, SSR4, CYREN, AIRE, TNFRSF12A, DVL2, MRPL43, ENPP5, RO60, MAEA, CCL25,
STRN3, ABHD17C, TAOK1, ARID1A, ANKHD1, CAMK1D, KMT5B, WDR91, ACAA2, SELENOH, SDHB, TRIM67, PRPF39, ZZZ3, ATXN2, BANF1, FANCL, CEP295, MCOLN1, SNRNP40, BLOC1S5, PDE8A, NRIP1, RUSC2, LRP6,
TEAD1, RUNX1, EXT1, NDUFA12, POLR3K, ELOVL1, SREBF2, SSR1, HIRIP3, SLTM, ACADL, RUBCN, STC2, NSMCE2, OTUD7A, NUDT2, DENND5A, KLC2, CHGA, NSUN2, SPTY2D1, UBA6, SPATS2, SMG1, SLC2A13,
DNAJA1, DCPH1, OSBPL2, ATP5MC3, HCFC1R1, MAN1B1, RABEP2, VAPA, PYGO2, FBXO21, TMEM126B, CISD2, ZDHHC21, ODAD3, BSX, EIF5A, SLC25A3, NALF1, MRPL48, ADD1, APOBEC3B, UNC5A, GPATCH8, CAPZA1, DTX4,
HBEGF, WDR12, ZBTB43, SCG2, CASC3, PIEZO1, SIX1, GPR135, TACSTD2, LATS1, TIMMDC1, DBR1, GOLGA1, EXO5, TAF4, ADNP, SUCLG1, SLC37A4, LDLR, EFHD2, DEDD, REXO4, ARID1B, ITM2C, RAP1B,
STARD7, FHIP1B, PPM1L, GLOD4, GNL1, HOXA13, LDB1, PSMA2, COQ10A, XRCC3, PREP, TSEN54, ATP5PD, APEX1, SKIC8, DIABLO, PTGIR, CAMK2N2, LAP3, ARHGAP28, PRMT7, OVCA2, APPL1, SYNRG, CLK1,
BOC, TAX1BP1, SNAP25, SAMM50, ZNF641, SMIM14, RNPEP, BSG, RASA1, PPP1R18, LGR6, FAM3C, PYURF, SNORA65, UPF2, FZD6, ZNF316, BCL6B, ATG4C, LIG4, BUD23, ZNF691, PRPF19, TMED2, MARCHF3,
FABP5, TMEM183A, RGS7, MRRF, XRCC4, RPL29, TSR1, SDF2, MIER1, RRAGC, HSP90B1, HS6ST1, SMARCD2, TMEM144, MEMO1, NT5C2, REL, SEMA6A, UHRF1, KDM1A, SHISAL1, SELENOF, RUMY1, SERF2, UBXN8,
EPB41L2, RAB5A, MRC2, PRPF3, CELF4, RGS16, MEGF8, MCCC1, CDC5L, MARCHF4, CELF3, ATP6AP2, SLC66A3, SKI, FHIP2A, BAG3, ISY1, TRAPPC11, AHDC1, NDUFV2, FGF18, ZFP36L2, THOC5, IGFN1, SPC24
